Organism: Mus musculus
Source: Gene Ontology annotations
Aspect: biological process
Evidence codes: IBA biological aspect of ancestor; IGI genetic interaction; IMP mutant phenotype

Genes annotated directly (9):
- Tuba1a (tubulin, alpha 1A): involved in, IMP PMID:17218254
- Pcnt (pericentrin (kendrin)): acts upstream of or within, IMP PMID:20096683
- Gli2 (GLI-Kruppel family member GLI2): acts upstream of or within, IGI with Gli1 PMID:16571625; IMP PMID:16571625
- Nfix (nuclear factor I/X): acts upstream of or within, IMP PMID:30503862
- Gli1 (GLI-Kruppel family member GLI1): acts upstream of or within, IGI with Gli2 PMID:16571625
- Rfx4 (regulatory factor X, 4 (influences HLA class II expression)): acts upstream of or within, IMP PMID:12925582
- Comt (catechol-O-methyltransferase): acts upstream of or within, IMP PMID:24658585; IMP PMID:28556830
- Smo (smoothened, frizzled class receptor): acts upstream of or within, IMP PMID:16571625
- Trnp1 (TMF1-regulated nuclear protein 1): involved in, IMP PMID:23622239; IBA

Further genes annotated to more specific terms (43):
Ophn1, Ulk1, Grid2, Rora, Wnt7a, Atp7a, Whrn, Ptpn11, Faim2, Psap, Gba1, Agtpbp1, Atp2b2, Map2k1, Foxp2, Usp9x, Herc1, Nrxn1, Lhx1, Nav2, Ttll1, Igsf3, Ldb1, Pantr2, Cntnap2,
Cend1, Zfp365, Cbln1, Coq8b, Kndc1, Ccdc134, Cacna1a, Prox1, Atxn2, Kif14, Ttc21b, Dll1, Sptbn2, Serpine2, Slc25a46, Skor2, Cdk5, Lhx5

GO term: cerebellar cortex morphogenesis
The process in which the anatomical structure of the cranial nerves are generated and organized. The cerebellar cortex is a thin mantle of gray matter that covers the surface of each cerebral hemisphere. It has a characteristic morphology with convolutions (gyri) and crevices (sulci) that have specific functions. Six layers of nerve cells and the nerve pathways that connect them comprise the cerebellar cortex. Together, these regions are responsible for the processes of conscious thought, perception, emotion and memory as well as advanced motor function.
Identifier: GO:0021696
Parent terms: is a anatomical structure morphogenesis; part of cerebellum morphogenesis; part of cerebellar cortex development
Child terms with annotated genes: cerebellar granular layer morphogenesis (15); cerebellar molecular layer morphogenesis (2); cerebellar Purkinje cell layer morphogenesis (25); cerebellar cortex formation (36); cerebellar cortex structural organization (4)
